intellectual developmental disorder with ocular anomalies and distinctive facial features
Xenopus tropicalis, Alliance of Genome Resources disease annotations

A syndromic intellectual disability that is characterized by global developmental delay, mildly impaired intellectual development, ophthalmologic anomalies, microcephaly or relative microcephaly, hearing loss, and characteristic facial features, and that has material basis in heterozygous mutation in the MTSS2 gene on chromosome 16q22.

Identifier: DOID:0081301
Synonyms: IDDOF; MTSS2-related neurodevelopmental disorder
Parent terms: is a autosomal dominant disease; is a syndromic intellectual disability; is a Facies; is a Eye Abnormalities
Evidence codes: IEA electronic annotation

Associated genes (3):
- mtss1 (metastasis suppressor 1, gene 1): implicated via orthology, IEA based on mim (Dme)
- mtss1.2 (metastasis suppressor 1, gene 2): implicated via orthology, IEA based on mim (Dme)
- mtss2 (MTSS I-BAR domain containing 2): implicated via orthology, IEA based on MTSS2 (Hsa), mim (Dme)
